epicardial
Homo sapiens, Harmonizome dataset GeneRIF Biological Term Annotations

Set type: biological term
Association: gene-biological term associations from literature-supported statements describing functions of genes
Measurement: association by literature curation

Genes (38):
- CTNNB1 (catenin beta 1)
- PPARGC1A (PPARG coactivator 1 alpha)
- ANGPTL2 (angiopoietin like 2)
- PLA2G2A (phospholipase A2 group IIA)
- CRP (C-reactive protein)
- RARRES2 (retinoic acid receptor responder 2)
- IL15RA (interleukin 15 receptor subunit alpha)
- IL6 (interleukin 6)
- KIT (KIT proto-oncogene, receptor tyrosine kinase)
- CCL2 (C-C motif chemokine ligand 2)
- AGT (angiotensinogen)
- IRS2 (insulin receptor substrate 2)
- GGT1 (gamma-glutamyltransferase 1)
- TNF (tumor necrosis factor)
- NR3C1 (nuclear receptor subfamily 3 group C member 1)
- HAND2 (heart and neural crest derivatives expressed 2)
- SLC2A4 (solute carrier family 2 member 4)
- HAND1 (heart and neural crest derivatives expressed 1)
- ADM (adrenomedullin)
- PTGDS (prostaglandin D2 synthase)
- FABP4 (fatty acid binding protein 4)
- ITGA4 (integrin subunit alpha 4)
- LEP (leptin)
- ADORA1 (adenosine A1 receptor)
- SERPINA12 (serpin family A member 12)
- NPR3 (natriuretic peptide receptor 3)
- CYBA (cytochrome b-245 alpha chain)
- IL15 (interleukin 15)
- TNNI3 (troponin I3, cardiac type)
- TGFB1 (transforming growth factor beta 1)
- TP53 (tumor protein p53)
- ADIPOQ (adiponectin, C1Q and collagen domain containing)
- UCP1 (uncoupling protein 1)
- RBP4 (retinol binding protein 4)
- RETN (resistin)
- PRDM16 (PR/SET domain 16)
- SRGN (serglycin)
- LRP1 (LDL receptor related protein 1)
